Set: Interleukin 1 IL 1 Structural Pathway WP2637
Species: Homo sapiens
Database: Enrichr library WikiPathways 2024 Human
Set type: genes taking part in a curated pathway
Resource: https://www.wikipathways.org/

Genes (49):
- SAFB (scaffold attachment factor B)
- MAP2K4 (mitogen-activated protein kinase kinase 4)
- MAP3K8 (mitogen-activated protein kinase kinase kinase 8)
- IRAK1 (interleukin 1 receptor associated kinase 1)
- TAB3 (TGF-beta activated kinase 1 (MAP3K7) binding protein 3)
- MAP3K1 (mitogen-activated protein kinase kinase kinase 1)
- IL1R1 (interleukin 1 receptor type 1)
- MKNK2 (MAPK interacting serine/threonine kinase 2)
- MAPKAPK2 (MAPK activated protein kinase 2)
- MBP (myelin basic protein)
- MAPK10 (mitogen-activated protein kinase 10)
- IRF7 (interferon regulatory factor 7)
- TANK (TRAF family member associated NFKB activator)
- TOLLIP (toll interacting protein)
- ELK1 (ETS transcription factor ELK1)
- NFKB1 (nuclear factor kappa B subunit 1)
- MAPK11 (mitogen-activated protein kinase 11)
- MYC (MYC proto-oncogene, bHLH transcription factor)
- MAPK14 (mitogen-activated protein kinase 14)
- MYD88 (MYD88 innate immune signal transduction adaptor)
- MAP2K1 (mitogen-activated protein kinase kinase 1)
- MAP3K3 (mitogen-activated protein kinase kinase kinase 3)
- IRAK2 (interleukin 1 receptor associated kinase 2)
- RELA (RELA proto-oncogene, NF-kB subunit)
- RPS6KA5 (ribosomal protein S6 kinase A5)
- MAP3K7 (mitogen-activated protein kinase kinase kinase 7)
- NFKBIB (NFKB inhibitor beta)
- IL1RAP (interleukin 1 receptor accessory protein)
- MAP2K7 (mitogen-activated protein kinase kinase 7)
- MAP3K14 (mitogen-activated protein kinase kinase kinase 14)
- MAP2K2 (mitogen-activated protein kinase kinase 2)
- IKBKB (inhibitor of nuclear factor kappa B kinase subunit beta)
- MKNK1 (MAPK interacting serine/threonine kinase 1)
- MAPK1 (mitogen-activated protein kinase 1)
- ATF2 (activating transcription factor 2)
- MAP2K3 (mitogen-activated protein kinase kinase 3)
- TRAF6 (TNF receptor associated factor 6)
- IRAK4 (interleukin 1 receptor associated kinase 4)
- CHUK (component of inhibitor of nuclear factor kappa B kinase complex)
- MAPK9 (mitogen-activated protein kinase 9)
- EIF4E (eukaryotic translation initiation factor 4E)
- MAP2K6 (mitogen-activated protein kinase kinase 6)
- TAB2 (TGF-beta activated kinase 1 (MAP3K7) binding protein 2)
- FOS (Fos proto-oncogene, AP-1 transcription factor subunit)
- IL1A (interleukin 1 alpha)
- TAB1 (TGF-beta activated kinase 1 (MAP3K7) binding protein 1)
- NFKBIA (NFKB inhibitor alpha)
- MAPK8 (mitogen-activated protein kinase 8)
- MAPK3 (mitogen-activated protein kinase 3)
